Disease: Autosomal dominant KLF1-related dyserythropoietic anemia
Species: Homo sapiens
Database: Orphanet rare diseases and associated genes
Description: A form of congenital dyserythropoietic anemia (CDA) characterized by ineffective erythropoiesis and hemolysis that leads to severe anemia at birth, requiring repeated transfusions. The majority of affected individuals experience severe hemolytic anemia, often accompanied by a normal or slightly elevated reticulocyte count, hepatosplenomegaly, hyperbilirubinemia, and persistence of fetal hemoglobin. Hypertrophic cardiomyopathy and occasional dysmorphic features, including large anterior fontanel, hypertelorism, micropenis, and hypospadias, have also been reported. All documented cases to date share the same dominant-negative missense variant, E325K, in the KLF1 gene (19p13.2).
Identifier: ORPHA:293825
Parent terms: is a Congenital dyserythropoietic anemia

Associated genes (1):
- KLF1 (KLF transcription factor 1): disease-causing germline mutation(s)
